Organism: Canis lupus familiaris
Source: Gene Ontology annotations
Aspect: biological process
Evidence codes: IEA electronic annotation

Genes annotated directly (1):
- LRRK2 (leucine rich repeat kinase 2): involved in, IEA

GO term: Wnt signalosome assembly
The aggregation, arrangement and bonding together of a set of components to form a Wnt signalosome.
Identifier: GO:1904887
Synonyms: LRP5/6 signalosome assembly; LRP5/6 signalosome formation; Wnt signalosome complex assembly; Wnt signalosome complex formation; Wnt signalosome formation; Wnt-LRP5/6 signalosome assembly
Parent terms: is a protein-containing complex assembly
